# PCF11 (PCF11 cleavage and polyadenylation factor subunit)

Organism: Homo sapiens
Source: TransmiR v3, ChIP-seq

Level 1: binding at a predicted promoter (47):
- hsa-let-7a-1
- hsa-let-7a-3
- hsa-let-7b
- hsa-let-7d
- hsa-let-7f-1
- hsa-mir-10396a
- hsa-mir-11401
- hsa-mir-12136
- hsa-mir-1294
- hsa-mir-150
- hsa-mir-1825
- hsa-mir-191
- hsa-mir-219a-1
- hsa-mir-23a
- hsa-mir-24-2
- hsa-mir-27a
- hsa-mir-3178
- hsa-mir-3190
- hsa-mir-3191
- hsa-mir-3193
- hsa-mir-33a
- hsa-mir-3619
- hsa-mir-3648-2
- hsa-mir-3908
- hsa-mir-425
- hsa-mir-4292
- hsa-mir-4521
- hsa-mir-4669
- hsa-mir-4672
- hsa-mir-4763
- hsa-mir-4767
- hsa-mir-5087
- hsa-mir-5088
- hsa-mir-5194
- hsa-mir-548aw
- hsa-mir-548s
- hsa-mir-5693
- hsa-mir-6077
- hsa-mir-641
- hsa-mir-651
- hsa-mir-658
- hsa-mir-659
- hsa-mir-6724-2
- hsa-mir-6753
- hsa-mir-6854
- hsa-mir-7-3
- hsa-mir-9898

Level 2: binding at a promoter supported by high-throughput data (18):
hsa-mir-1539, hsa-mir-1914, hsa-mir-324, hsa-mir-340, hsa-mir-3677, hsa-mir-4485, hsa-mir-4498, hsa-mir-4512, hsa-mir-4655, hsa-mir-5695, hsa-mir-5699, hsa-mir-637, hsa-mir-647, hsa-mir-6514, hsa-mir-6768, hsa-mir-7974, hsa-mir-937, hsa-mir-940
